Meesmann corneal dystrophy 2
Homo sapiens, Rat Genome Database disease ontology annotations

A Messmann corneal dystrophy that is characterized by fragility of the anterior corneal epithelium and the presence of intraepithelial microcysts and that has material basis in heterozygous mutation in the KRT3 gene on chromosome 12q13.

Identifier: DOID:0080671
Synonyms: MECD2
Parent terms: is a autosomal dominant disease; is a Meesmann corneal dystrophy
Evidence codes: IAGP association of genotype and phenotype

Genes annotated directly (1):
- KRT3 (keratin 3): IAGP from ClinVar; IAGP from OMIM; IAGP from ClinVar PMID:25741868; 1 more
